Organism: Mus musculus
Source: MSigDB 2026.2.Mm, Mammalian Phenotype Ontology

Members (56):
Epo Klf3 Sema3a Hmox1 Adamts6 Ndst1 Sod3 Slc6a4 Fbn1 Sos1 Hey2 Cav1 Ap2b1 Ppp3r1 Igf2r Col1a1 Adora2a Ldb3 Ltbp4 Nppa Vip S100a1 Ada Atp13a3 Trappc10
Robo1 Pkd1 Ntf3 Abca1 Erg Chrd Dnah5 Bmp4 Hoxa1 Foxj1 Aplnr Nos3 Gaa Hif3a Hras Lrp2 Gucy1a1 Baz1b Phc1 Slit3 Tnnc1 Mylk3 Sirt1 Cacna1c Pdgfa
Ndufs6 Lox Adam19 Vegfb Cavin1 Dnah11

Gene set: MP_INCREASED_HEART_RIGHT_VENTRICLE_SIZE
greater than average size of the right ventricle
Exact source: MP:0010563
